Mental retardation progressive spasticity
Homo sapiens, Enrichr library Rare Diseases GeneRIF Gene Lists

Set type: genes associated with a disease
Resource: https://www.ncbi.nlm.nih.gov/gene/about-generif

Genes (21):
DDHD2, SLC16A2, SUOX, MFSD2A, NKX6-2, FA2H, MECP2, AIFM1, POLR3A, ARX, KY, CTNNB1, RARB, LONP1, SPG7, SLC1A4, SPART, SERAC1, ERCC2, CYP2U1, SPG11
